Organism: Homo sapiens
Source: Probes & Drugs

Targets (8):
- PLG (plasminogen): biochemical pActivity 5.52
- PLAT (plasminogen activator, tissue type): biochemical pActivity 4.92
- F2 (coagulation factor II, thrombin): biochemical pActivity 5.62
- KLK2 (kallikrein related peptidase 2): biochemical pActivity 6.28
- PLAU (plasminogen activator, urokinase): covalent; biochemical pActivity 8.15
- KLK8 (kallikrein related peptidase 8): biochemical pActivity 6.77
- KLK4 (kallikrein related peptidase 4): biochemical pActivity 7.92
- F10 (coagulation factor X): covalent; biochemical pActivity 4.0

Compound: PD134847
